HDL cholesterol
Homo sapiens, Harmonizome dataset GWAS Catalog SNP-Phenotype Associations

disease cluster belonging to disease group metabolic (Genetic Association Database)

Link: https://www.ebi.ac.uk/gwas/search?query=HDL cholesterol
Set type: phenotype
Association: gene-phenotype associations by manual GWAS curation
Measurement: genetic association by data aggregation from genome-wide association and other genetic association studies

Genes (65):
LOC102724766, CETP, ABCA1, PSKH1, ZPR1, LOC157273, GALNT2, HECTD4, HNF4A, APOB, F2, FADS1, LPL, APOC1, TTC39B, CMIP, PABPC4, UBE2L3, STARD3, TRPS1, DOCK6, NUTF2, SLC39A8, COBLL1, MMAB,
FPR3, R3HDM2, TBL2, ABCA8, FAM13A, DAGLB, RBM5, SNX13, PGS1, NECTIN2, STAB1, KCTD10, MARCHF8, SIK3, ARL15, CPS1, PEPD, PCIF1, SETD2, DNAJC13, FTO, C1orf220, SBNO1, GSK3B, RAB11B,
METTL25B, ANGPTL4, AOC1, PCNX3, DPEP3, NR1H3, CAND1.11, ATG7, LOC100507053, DPEP2, GFOD2, TOMM40, MYO1H, FADS2, OAS3
